Organism: Homo sapiens
Source: miEAA, NPInter precursor

microRNAs (2):
- hsa-mir-107
- hsa-mir-222

microRNA set: PCNT
